DNA polymerase processivity factor activity
Aspergillus nidulans FGSC A4, Gene Ontology annotations

An enzyme regulator activity that increases the processivity of polymerization by DNA polymerase, by allowing the polymerase to move rapidly along DNA while remaining topologically bound to it.

Identifier: GO:0030337
Synonyms: processivity clamp
Parent terms: is a enzyme activator activity
Aspect: molecular function
Evidence codes: IBA biological aspect of ancestor

Genes annotated directly (1):
- ANIA_10076 (vezatin family protein): enables, IBA
